Factor: CASZ1 (castor zinc finger 1) (part 2 of 3)
Species: Homo sapiens
Database: GTRD 20.06
Method: at least one ChIP-seq meta-cluster of the factor in the promoter, -1000 to +100 bp from the transcription start site

Bound genes, continued:
RN7SL629P, RHOT2, MYO10, GSDME, USF2, B3GAT3, GMDS, DLC1, TPX2, HTR7, CH25H, SPINK2, EXO5, ENSG00000214900, RHOBTB1, MIR22HG, ENSG00000271538, MCM7, GALNT3, MMD2, CLPX, MARF1, TAF7, OSBP2, PXT1,
NFATC1, ABR, TMBIM1, LOC646548, UBE2I, ENSG00000277583, CEP44, PCSK5, AC090844.2, NEK5, PTPRD-DT, CC2D1A, RANBP1, MORF4L1, STAMBP, PPP1R10, ZNF839, CACFD1, ZNF586, SORT1, NDUFAB1, MTNR1A, VRK3, ENPP3, PRPF19,
HPF1, CLPB, ABHD12B, ANO1, SIPA1L3, MIGA2, CSNK1E, SPRING1, AC017083.1, SSR1P2, HERC5, ADAMTSL2, CALCOCO1, RUNX3, C1QTNF2, ENSG00000280431, DRAM1, ADA, NECAP1, AP4E1, NUBPL, S100A11, KLLN, TOMM40, HS1BP3,
SLC9A1, IHH, PARP1, MIR548H1, CTTN, RNF34, RPL38, FSD1, LINC01359, CCDC77, SLC34A2, TTC5, ADAMTS19, AL451085.1, ENSG00000269388, G0S2, ZNF324B, ENSG00000272762, SLCO5A1-AS1, KPNB1-DT, COPS2, KLHL35, AL354811.1, MIR4490, PSMA1,
ENSG00000269026, MIR7-3HG, LINGO1, KCNQ2, ENSG00000237945, MIR3681HG, ANKAR, KIF26B, TMEM134, PIP4K2C, ENSG00000229989, SPC25, KLF2-DT, TOB1, PPP4R1, MCRIP2, GPR4, ENSG00000261575, TRIO, CRHR1, SAMD11, FYTTD1, TRIM55, ENSG00000238166, AC008686.1,
ATP6V1F, ST6GALNAC2, SNORD60, KHDC4, KLHL3, PBK, RDX, VARS2, TMEM132A, KATNB1, RAB13, KIAA0232, EPRS1, ENSG00000213228, MATR3, REEP6, ENSG00000270889, PPP4R3A, SEC13, AC062015.1, NPM3, TTLL4, RPTOR, PAFAH2, ENSG00000283515,
NTHL1, SMAD2, NEMF, LACTB2-AS1, EPHB6, ENSG00000256982, MAMSTR, ENSG00000258658, GDAP1, GLI4, LOC105369187, ZBED6, TRAF7, ENSG00000282836, OTUD4, IQCH-AS1, RDH11, RNU7-195P, ENSG00000112541, ENSG00000159712, ATP5MJ, TXNDC12, ENSG00000179342, RNY3, CEP112,
ELL, KPNA3, ARPC5L, TXN, TRIM16L, NKAPP1, ENSG00000268400, SPON2, PPP1R1C, ZNF354C, SCARB1, EPM2AIP1, NEURL3, AC010271.2, CYYR1-AS1, CFAP97, NALT1, ZNF540, DNAH9, C22orf39, ZNF460, STXBP5L, ZC3H12C, NACA, CTNND1,
TFAP2E, TMED5, NIF3L1, RAB33B-AS1, PIM1, ESAM-AS1, CHN1, ENSG00000257818, UBE2D1, PCBP1, TNS3, ITGA2, MIR4674, ENSG00000263809, ENSG00000281501, GAS2L3, STK35, MIR550B1, STAT3, RHBDD2, RANGAP1, VGF, AC254629.1, ZUP1, SERTAD3,
CAPN5, FCGR2A, C10orf95-AS1, JPH1, PPME1, USP54, CCAR2, COMMD2, GLT8D2, SNAPC4, EBF2, LCORL, ADD2, PPM1E, GS1-279B7.1, AC007557.1, UFD1, USP32, AC008735.2, ADAM19, SLC8A1, ENSG00000251670, SMYD3, AC111149.2, AC016027.1,
AFAP1, RNU5E-1, NAA50P2, BRME1, LOC100130612, CDON, KCNC1, HACE1, AL596094.1, DTNA-AS1, ZNF736, MEF2C, ACYP2, RN7SKP11, TAS1R1, CBLN1, RNF180, EML2, VTA1, RGS7, LINC01350, ERI3, ARPP19, ADAM12, ENSG00000186854,
SLC24A1, DYNC2LI1, TARBP2, RRS1, ELMOD1, AC110285.6, COPZ1, HSD17B6, TDP1, ENSG00000233639, DENND2D, FAM228B, DNAJB4, AC243585.2, KCTD5, NT5C2, ENSG00000274500, OLFM2, USH1G, ENSG00000248444, LYRM4, FCF1, MIR7155, TBC1D24, MTHFD2L,
UFC1, AC004706.1, ZNF550, ENSG00000267472, GBA1, TMEM214, MAST4, TIMM9, LOC124904411, KLHL24, ENSG00000106540, GEM, NFE4, ENSG00000232504, SLC14A2, DPP9, RGS12, LPGAT1, CCDC122, MRC2, TRIR, PTPRB, WSB2, ZFP91, FKBP9,
ENSG00000228432, AP005137.2, AC023509.3, STK3, CAMK2N1, B9D1, TAF8, AP5Z1, ENTPD1-AS1, ASF1A, C1QTNF6, AL807740.1, MIR1915, CEP85L, PITPNA-AS1, DDX25, PTCD3, RPS15, ZNF222, RPL37P6, SLC16A3, HOXA-AS3, ENSG00000256566, MACROH2A1, SPCS2,
DDB1, KRR1, SYT7, INKA2-AS1, BPTF, ARHGEF7-AS2, KDM1A, PGBD5, AMER3, SKOR1, DEPDC5, HIRIP3, NEUROG2-AS1, SEZ6L2, INTS14, LOX, RPL31, ENSG00000234142, DUOXA1, ST8SIA6, AL137802.2, CDK8, AC003988.1, LINC00174, RNU6-445P,
JOSD2, LOC101928965, NEDD1, WIF1, LMO1, TRIM23, ENSG00000231909, AL158211.3, CDK9, EIF2S2, SHC2, CYP2S1, ANKRD6, ENSG00000226604, FIGLA, BEND7, KLRC3, GFPT2, MIR1-1HG, EPIST, ABHD14A-ACY1, ADGRB2, PPIL3, BUB3, HOXC9,
MTHFD2, TMCC1, SNHG16, PDK2, WNT2B, LINC00933, LYNX1, RFX6, RNU5A-1, C8orf76, LATS1, IGKV2D-40, ATXN2, ENSG00000279329, ENSG00000220734, C11orf58, MIR1538, RPL26P5, TP73, ENSG00000259347, ADGRA3P1, LOC389602, TSPAN5, DHTKD1, CT75,
PFN2, EXOC6B, NRSN2-AS1, PCSK1, TNC, CCDC191, MEAF6, GRIA3, IGFBPL1, ENSG00000254119, LRRC38, DPY19L1, RALY, LOC101929657, PSMD7, RNU4-2, CRNKL1, FADS2, LINC00326, ATL2, TMEM41A, TRBV10-3, C1orf116, CCDC92B, ACAD8,
LRFN2, PPP2R5C, ENSG00000250400, FRY, FAM78A, DCLRE1A, ACSF3, WDR87, MAST1, SF3B5, FZR1, ENSG00000278896, VPS36, AMOTL1, TXNDC9, SFMBT1, LOC124904478, SHLD3, FBXL9P, CORIN-AS1, ENSG00000214439, GRK5, ENSG00000246889, ENSG00000253330, PPP3CB,
EXOC4, AC124290.2, ENSG00000260944, SLC3A2, GPANK1, UBE2F, RAB37, YWHAG, WWOX, ENSG00000227175, NDUFV1, MYBPC1, PIERCE2, AL163953.1, GSK3A, BCHE, EXD3, FOXF1, PIRAT1, BICD1-AS1, USP39, ZNF200, EFCAB7, PRSS27, RPL35,
ENSG00000253379, CNTRL, KIF5C, KLHL8, RIC8B, ZNF619, LINC03235, ZNF75D, IK, MIR320C1, MCM3AP, SORBS1, VPS13B, PGK1, LOC105372988, EHD3, ENSG00000187534, PPP2R1A, ITPR1, LINC02386, RTN1, LINC00869, ENSG00000276140, PLXNA2, GTF3C3,
SLC38A7, GRAMD1C, AC010997.2, DCBLD1, PRDM4, LOC105373496, ENSG00000188223, DAAM1, WDR48, PRDX5, UBB, GTF2B, SMARCA2, GCNT1, SV2B, TCF7L1, STX16-NPEPL1, SIX2, KRTDAP, CPVL, DUSP15, IFT56, C2CD4A, AVL9, EPB41L1,
MEA1, ARRDC3, ATP5MF-PTCD1, ZC3H12A, IFT38, LPCAT4, COXFA4L2, TLX1NB, ZNF594-DT, RIOK1, RAMP1, ENSG00000120341, WBP4, INSM2, H2AJ, CBX1, RASGRP3, POFUT3, CISD3, SYN1, IFRD2, WIPF1, EFNA2, DFFB, ISCA1,
NOD2, ATPSCKMT, ZNRF1, PALMD, AL157392.5, BCAT2, BZW1, ENSG00000276784, ZNF605, ENSG00000200895, ENSG00000228015, KLHDC3, ENSG00000196085, PECR, TSPEAR-AS1, WASF1, DDX1, ENSG00000256083, DR1, DCXR, PDE7B-AS1, ADCK2, RNU6-1031P, SYNM, RNA5SP60,
ENSG00000251635, RNY4, DEFB109F, BUB1B, ARL8A, TMEM69, PJA2, RAP1GAP2, ENSG00000233529, RPS7, KCNIP1, WASHC4, ZNF25, BCL11A, AC092171.4, NRIP3, IL17D, LRRC8C-DT, RPL41, DERL2, SFTA1P, TBX2, RPS3AP26, NSRP1, PREP,
ENSG00000256206, LOC124900193, DNAJA3, THAP9, ENSG00000250770, FOXP1, TUBB2B, TSLIG3B, ENSG00000176124, RASGEF1C, HOXB7, LAD1, PALM2, SCFD1, ZNF8-ERVK3-1, INPP5B, SNORD58A, PDPN, GALNT5, WEE1, ITGB1BP1, ZNF286B, MYH9, ZNF608, SOX7,
GULP1, AHDC1, ZNF569, MELK, BMP7, EGLN2, RNU4-1, CLMB, ADGRG6, RNASEH2A, ASS1, GALK2, GDF6, MIR4787, VAC14, CCDC175, LIPC-AS1, ZNF189, UTRN, LOXL1-AS1, LPGAT1-AS1, MED24, TPRN, EI24, DNAJB12,
ZFR, TBC1D23, ENSG00000202360, RNA5SP280, ENSG00000226886, MRPS11, CTNNA2, ENSG00000225386, ENSG00000230021, CCDC192, CPEB3, ENSG00000258503, HHEX, TIMM21, PWWP2B, THAP12, MCL1, PLAGL1, KATNAL1, STRADB, RHOF, PRKCE, TSNARE1, ENSG00000158169, FTSJ3,
KIAA1191, CPEB2-DT, KAZN, TMOD1, XPOTP1, SBF2, WRN, ACTN4, CLHC1, HMMR, MGLL, SUMF2, POLN, JRK, TXNRD2, PTPN12, CSNK2B, DLG1, MAPK8IP2, ENSG00000229970, ISG20, MED23, NSG1, MAFA, NABP2,
MYCBPAP, CSE1L-DT, ENSG00000255270, ERCC1, CCDC88B, MIR4645, ENSG00000234811, MBOAT7, STK17B, RPL15, FSTL1, HSP90B1, ARHGAP31-AS1, AC125613.1, CCDC85A, CBFA2T2, RAD51AP1, RPGRIP1L, ENSG00000270024, LINC02458, LAMA2, CRYBA2, COPA, LRRC36, AAAS,
TSHR, CAND1, AL392089.1, NHEJ1, ZNF446, INCENP, TMEM11-DT, DYNC1I2, NUTM2A-AS1, PPARG, INTS1, MAPKBP1, RPUSD3, RTBDN, ENSG00000234323, TSN, CASP7, GALNT6, ENSG00000279022, UBA1, EPHA8, AC009063.1, LINC00682, PLEKHS1, LEAP2,
ENSG00000260018, ST13, HSPA4L, MACROD2-IT1, BTN2A1, UGT1A6, PAQR9, RNU7-27P, NEK10, WDTC1, VRK1, LDLRAD4, DUOX1, SAMD12, ZFPM2, LRRC63, AC005224.1, PPP2R2C, AL138762.1, PTK2B, ENSG00000254271, NRP1, ENSG00000255439, TLX2, ZNF658,
AL138916.1, AC074032.1, RNU5A-8P, ETNK1-DT, PROC, TTYH2, LUC7L, LOC124900256, SIAH3, LOC124904154, ABCA17P, LOC124904613, NARS1, MFN2, HOXC6, UBQLN1-AS1, RNPS1, RNF121, APBA1, CAPRIN2, MKKS, NEO1, SERTAD1, KNDC1, EEF1AKMT3,
PAXIP1, SARS2, AC104662.2, FCRLA, PHC1, ENSG00000262660, C12orf57, ENSG00000274430, MLECP1, ENSG00000228265, BLOC1S6, AC005736.2, MIR1208, ERFE, ENSG00000270008, TMEM33, RBM27, AC022034.4, ENSG00000267642, NACC2, PHB1, PDE2A, ANKRD13B, AC004869.2, GORAB,
ARHGAP40, UBAC2, ENSG00000279799, AC022537.1, PPIL2, ABHD14B, ENSG00000253623, GSTA4, ZNF565, SMAD3, CFAP276, GPR108, CD72, COL24A1, ZNF134, CDH17, ZNF319, TAC1, TYSND1, TMEM161A, DOK5, HEYL, ENSG00000258457, IRF2-DT, METTL8,
FHIP2B, ENSG00000235159, LINC03013, HSPB3, AC090155.1, ROR2, HAPLN2, SERTAD4, INTS9, ENSG00000243479, STEAP2, GHDC, FIBCD1, CACNA2D1, LOC124907890, SLC37A3, CHFR, GLUD2, KCNJ8, DNAJB13, RPL34P18, GABPA, AC084125.1, AC087623.2, MTOR,
ENSG00000188002, DTNB, LDLRAD3, ENSG00000283485, SMOC1, SCARA5, INTS15, PES1, APH1A, ENSG00000220739, WNT5B, AC074131.1, AP5S1, CNPY2, BACH2, LHX6, CLIP1, NUP205, SCUBE2, RTN4RL2, ABCB8, EPPK1, KCNT1, ANK1, RPS20P29,
ANAPC2, METTL9, METTL13, HIVEP3, ANKRD40, SMTNL2, LOC100288637, ZNF174, CYP46A1, ENSG00000277013, COL9A3, VPS13C, VTI1B, GNE, TMEM43, REEP2, STX16, TMEM61, TMEM59, PCLO, MIR133A1HG, DDX47, ZNF358, GBX1, SP4,
AL160291.1, NMU, BLOC1S5-TXNDC5, SNRPB, MZT2B, UQCC6, AC099314.1, ARRDC1, WDR77, DCAF1, ENSG00000273674, RAMP2-AS1, SHC3, MTHFD1L, HMCN2, ATG4A, CIAO1, AC243547.2, ENSG00000186301, COL4A6, PPP2R3A, NR5A1, AC092920.1, SSBP2, STPG2,
AFTPH, ENSG00000278893, AP4M1, SNHG19, RNU5F-1, ENSG00000278708, TRIM16, ZNF331, HSF2BP, GDPD1, AL121892.1, CLDN7, AC020611.2, IL11, RSPO2, SLCO3A1, TUBGCP3, VPS41, RBFOX1, CAGE1, ESPL1, SNHG15, CPLX1, RAB2B, DTWD2,
ESPN, HAPLN1, IL23A, HPCA, HOXA4, MSANTD3, ACE, ELOVL2, BEAN1, KLF5, YEATS2, BAZ2A, SSH1, HSD17B4, TAF13, PDCD4, CENPT, AC079336.1, RXRG, MYBL1, RHBDL3, MALAT1, TSNAXIP1, ZCCHC24, CCDC121,
ENSG00000234688, LTBP1, OPRD1, CDH15, STYK1, ADD3, DSG2, ENSG00000261437, CDC40, ENSG00000234233, RNVU1-27, ZBTB37, SMCR8, SRRM3, TSPEAR, LYSMD1, ERCC4, PLCD1, PXDC1, CPA4, SUPT3H, SIPA1L1, CSMD3, ZEB2, ENSG00000233860,
RAD51, RTCB, DYM, SUPT16H, ENSG00000257830, WNT6, MIS12, IL17REL, AL358933.1, MIPEP, KIRREL1, BTN2A3P, ENSG00000226912, FLT4, HMOX1, AC004233.1, FOSL1, BACE1, ITGA5, EFNA3, OR51E2, ZNF587, ENSG00000278773, ZNF284, RGS11,
UNC13A, ATP2B1-AS1, CPNE8, ENSG00000234590, RPL36A-HNRNPH2, CPD, ZBED4, ANKRD18B, BRD2, ENSG00000244036, FEM1B, CEBPB, TSPAN19, CDC42EP3, MARCHF4, AC068675.1, RPL36AP26, HELT, CCDC107, C1orf21, TIAL1, ENSG00000266904, STAT5A, STOML1, TMEM167B,
AC097639.1, USP17L24, ENSG00000235944, FBXL19-AS1, LOC100287355, SEZ6, ZGPAT, AMPD1, ENSG00000261423, BLOC1S5, NUP43, U2SURP-AS1, C1orf52, RPL8, ABHD12, VSTM2A, ENSG00000223495, ZNF215, CPE, ZNF8, STMP1, RRAGD, MRPL34, TBC1D2B, PIK3R4,
RNF182, ADAT3, C1QL4, FBXL16, ALKBH3, STXBP5-AS1, AC005632.3, BANP, IGSF11, TAF15, ALPL, MOGAT1, RMP64, ZFP2, ARHGEF28, AKIRIN2, METTL27, FZD6, ENSG00000224933, IGSF3, PRAF2, CFL2, RAB29, PEAK1, FHIP1A-DT,
ITGA9, PPP6R2, AC009656.1, CASTOR3P, TBL1X, SHH, LINC00973, LINC01018, PCDH15, GKAP1, ZNF37BP, LINC01686, TMUB1, SHOX2, CALB1, RAB3IP, CACNG6, GIPR, ENSG00000228737, TMEM151B, TMEM222, EIF4G1, ENSG00000271022, MIR4634, TMEM154,
CPEB1, ZDHHC2, MIR30A, ADRA2A, IRF2BP2, ENSG00000217801, STXBP3, HOXA9, CDK12, GRINA, PCBD2, CLEC2L, ELAPOR1, AC013394.1, PSMG4, GPC1-AS1, PLIN3, SLC9D1, AC009486.1, CHCHD4, RNU7-194P, EIF2B4, AC244453.2, FNDC5, POMT2,
NEK2-DT, LINC01902, LOC101929609, AK5, TUBA1A, PDE7A, AL139824.1, FABP5P5, CTIF, CREB5, KIF19, H2BC18, DNAAF8, TRIM3, ENSG00000267280, ENSG00000264589, REST, PRODHLP, SLC12A4, MIRLET7IHG, RNU11, SHISA5, CAMKV, DDX3X, ZNF79,
CWC22, AP1B1, EPB41L4A-DT, BABAM2, CDCA2, ENSG00000224968, PGGHG, DXO, PLEKHG1, FGF7, AC118658.1, ENSG00000239969, NCBP3, PCTP, NEUROG2, PTMA, KCNJ15, SUCLG1, APLF, GNAL, IFT46, PSMA3, MIR3914-1, NHERF1, PIK3CB,
FHL2, ZNF223, JADE3, RPLP2, MFAP4, PRRX1, MMP26, PALM2AKAP2, ENSG00000279983, ENSG00000256164, GPR161, ENSG00000261514, BEST3, ENSG00000280139, ARHGAP11B-DT, SNX1, ENSG00000227036, SLC25A46, SEMA3A, ATP13A2, ZNF561-AS1, SCRT1, CHRDL2, FGF1, MIR584,
PALS2, RPL24P8, ENSG00000267750, AC079790.1, P2RY6, LINC01140, MED22, DHRS4-AS1, ZFAT-AS1, GAREM2, TNFRSF12A, DGKG, POP1, HMCN1, PSMC4, ENSG00000164053, SUGP1, GLRX, APPL2, TENM3, MRPL1, LFNG, CCDC24, METRN, AL117336.1,
FBN1, LOC124900316, ETV3, AGBL5, PHAF1, ZNF337, NFIX, EIF4G3, HMGA2, ATP1A3, PPP1R1A, PDGFA, STX3, POU6F2, AL451042.1, ATAD2B, ENSG00000262633, ATOX1, FBXO48, WDR81, AIRIM, MCAM, HSCB, PCGF1, PALLD,
ENSG00000256646, CASP9, SIRT4, AARS2, EIF1AD, ARL8B, CPED1, ENSG00000259827, RPL7A, MAFTRR, RNY1, ANG, ENSG00000224758, AC010997.3, PEMT, ENSG00000264860, ZNF584, HIBCH, ENSG00000263934, DDX3Y, ECEL1, SHPK, BNIP2, ADAM11, CROCCP2,
DDX31, TXNL4A, ZNF385A, EMILIN2, ENSG00000231536, SYNPO2, RPSAP65, SYT17, SCN5A, COG4, ESRRG, AL390866.1, BTK, ENSG00000234967, ARFGEF3, PSMA4, CSRP3, GALNT1, TGIF1, NXPH3, WAPL-DT, FGF8, AC107074.1, EXOSC1, TOR2A,
ANKRD28, LSP1, ENSG00000225511, DUSP19, GLTP, MYL6, EBF3, GABARAPL1, CACNA1H, IRX3, SPART, METTL24, PPP1R7, RAB8B, ENSG00000178734, B2M, LOC107985020, ENSG00000213981, PIKFYVE, ENSG00000261029, CDCA7, TUT7, TLCD3B, ALDH1A3-AS1, AC008522.1,
ENSG00000258790, HCFC2, DOK7, SYNE1, ZNF329, LRPPRC, AC012485.1, NYAP1, CCDC146, SGPL1, SLC27A5, AIG1, MTBP, MIMS1, MYBPC2, SPEF1, LHX9, GATB, AL358473.1, QSOX2, ICAM5, TRIM35, BAIAP2-DT, CACNA1G, CDH1,
SGMS1, LBX1, LITATS1, PPRC1, APC2, CLPSL2, ENSG00000283563, CDCA8, VKORC1, WNT10A, IQGAP2-AS1, H4C4, AC008438.2, ESR1, SNORD26, UQCC4, KIF21B, EEF1G, MAML3, UBALD1, AC084876.1, PPCDC, ENSG00000254610, METTL15, WDCP,
DHRS7, C2orf72, WTAP, TMEM132B, AC018653.3, GFUS, AL031665.2, PCYOX1, NVL, PLPP6, DDX23, RCN3, ADAT2, ZNF529, SNORA50C, AC104961.1, PHF24, TUFM, MKLN1, MAST2, INHBA, BTBD3, ORMDL3, RPA3, ENSG00000234350,
AP000769.2, H3C9P, ENSG00000283189, DNAJC28, ZNF317, TSNAX, IQUB, CD200, RBBP7, ENSG00000226041, UGDH, ENSG00000224157, COMMD10, POGLUT2, REG4, CD59, ADAM9, TTLL11, AMMECR1L, AC015522.1, WRAP73, FEN1, SPAG9, MAP3K7, ZNF552,
ENSG00000279781, EVI5L, AC068205.2, PLD1, CMAS, NDC1, ARHGAP19-SLIT1, AGPAT3, LGI3, CEMIP2, LIMS2, HEATR1, FBN2, AC095057.2, ENSG00000235354, ATP5MC2, KCNF1, AC074286.1, NUDT5, SERPINB1, ENSG00000226864, RBM45, CACNA2D3-AS1, TTLL7, RNU4-44P,
STRN, PAPOLA, TCEANC2, DPM3, ARHGAP32, KCNS1, SLC39A11, SMG5, IFT88, LRRC45, BOD1, CREG2, ST3GAL2, RAD1, CHCHD1, SNAP25-AS1, ARHGAP28, ZNF503-AS2, CCDC28A-AS1, ZNF490, LRPAP1, CDK14, BCL2L14, ENSG00000203709, ENSG00000227790,
TM4SF4, ADAMTS6, CILK1, SMIM2-AS1, GCC2, EGFLAM-AS1, GTF2A1, ABLIM2, LARP4, CLEC16A, CKMT2-AS1, SNAPC3, AL161421.1, WDR36, MAGED1, GLI3, SLBP, ZNF233, RNF2, CAMK2D, MAPK13, FERMT1, ST3GAL6, HSBP1, ENSG00000228624,
PPP1R14C, TMCC2, CCM2L, EDEM1, RCOR3, XRN1, ENSG00000258017, HOXD11, MIR4755, IFRD1, ENSG00000257303, KCTD19, PDLIM3, F12, NPR3, AC108134.2, KBTBD6-DT, ENAH, ENSG00000224235, DCUN1D4, CSRP2, TTC9B, SUSD4, GGACT, ONECUT2,
HHIP, ENSG00000226853, SAXO6, ENSG00000257847, JTB, NOC2L, MALRD1, ENSG00000145391, CHRNB4, AC020910.5, NPRL2, LOC124906380, AC079031.1, SMG1, INVS, TNFRSF19, MPZL1, TMEM17, MIR4799, FMN1, HTR6, ENSG00000272057, LRRC37A6P, STX11, SLC17A7,
AL353732.1, TAOK2, ZNF165, PRRC2C, ITCH, XKR5, ENSG00000228956, AQP3, SLC31A2, ARHGAP42, SNX10-AS1, PDE3B, FAABTP, CHRNB1, SP6, ENSG00000279708, NFYC, IFT27, SNORD43, ENSG00000227001, MAPT, HBP1, ENSG00000272282, AC090692.1, TMEM121,
COX7B, ASB15-AS1, AC009163.7, RNU6-2, SLC2A14, STEAP2-AS1, FEZ2, ENSG00000220412, ISM2, MSR1, SYTL1, REX1BD, AC104794.2, AURKAIP1, VANGL1, TMEM41B, CCT3, IRS1, AC091271.1, SNAPC5, ENSG00000182621, ENSG00000280744, POPDC1, CCNB1IP1, BDKRB2,
UBL7, CLK4, FMO4, MAF, ACVR1, PPP4R3B, SQSTM1, VPS18, LRRC8D, CHD7, THAP11, COX6B2, ZNF786, MARCKS, TMEM179, PNRC2, PURA, ADGRA2, BDH2, AC009403.2, TEX9, CNTFR, COPS7B, STAMBPL1, PGPEP1L,
GALNT16, EMC1, HCCS, ISM1, AC087521.3, AC008035.1, GINS4, SHC4, SPIRE1, ADO, ZSWIM5, ENSG00000230866, SYNPO2L, SULT4A1, MRPS22, RPL7P30, SAMD5, ZNF235, MGRN1, GPBP1L1, SLC44A3, LACC1, PRKAG2, ZFHX4, MRPL50,
CETN3, DENND1A, CDCA3, MIB1, SRP19, DOCK5, GORASP2, MAPK8IP3, ENSG00000188459, RAB1A, CYP2E1, MSRB3, MUC1, WDR41, SC5D, AC145285.3, SLC35A1, APBA3, NLGN1, SFTA2, TMEM244, RN7SKP132, CSTPP1, PRPF40B, C9orf43,
PSMC3, CLDND1, ENSG00000270655, DNM1, ST7L, RNU6-1, KLHL20, KITLG, CANT1, ARHGEF7, RAB30-DT, RASGRP2, SEC61A1, C19orf81, PCSK6-AS1, CDHR1, RNU6-1160P, ZSCAN22, SH2D7, FGGY, IKBKB-DT, ENSG00000255234, MRPL30, NPTN, POLD3,
TLN2, ANKRD36B, DPH2, RAPGEF1, ENSG00000282527, ENSG00000218672, RNF212, IFITM1, GTF2IP4, SLC16A7, EPN1, TBC1D30, ENSG00000272297, ENSG00000144785, MIR3659HG, HNRNPD, SNAI1, INO80E, TRMT10A, GEMIN6, HSPA13, ANKS6, TRMT5, PRPF39-DT, FBXL13,
GPA33, AL360012.1, POP4, RRP1B, VPS51, NF1, SAP30, ZNF408, DHRS7C, ENSG00000219532, LPXN, FUT9, BIRC5, PDGFB, MOSMO, GPRC5B, RAD52, AC026726.1, CEP135, AC134682.1, CENPO, IFTAP, ZNF184, ZNF416, NPHP4,
AC087893.2, RP9, TMEM248, DST, MIR570, FAM221A, ZNF175, RLIG1, RGS9, MED27, GBA1LP, FGF9, PPP3R1, SAMD13, ENSG00000267986, INSYN2B, DRAXIN, TRMT44, BTF3L4, KIF11, LNC-LBCS, ENSG00000243024, PPP1R12B, TBX3, EP400P1,
RBM19, YOD1, AL021578.1, SEMA3F, SDK1, NRG1, R3HDM2, ARGLU1, UPK3A, ARHGAP19, ARL14EPL, PTRHD1, PTPN21, GNB4, PRORP, TTC21B, LINC02800, EN2-DT, CPAP, RNF32, ZNF668, ZNF365, SEH1L, DNAJB5P1, LOC124902477,
ARID1A, ZFP1, B4GALT6, PIGC, DYNLL2-DT, SNX25, AL354950.1, RANBP10, TMEM117, LRRK2, ST3GAL5, MCOLN3, FBF1, NFATC2IP, ENSG00000260806, LRTM1, PLEKHG3, RASL11A, MATCAP1, BDH1, NCSTN, RNU6-993P, SLC36A1, PPP3CB-AS1, ADCK1,
POR, TMEM100, TBC1D14, MTCO3P12, PADI1, HEXIM2, MDFI, IRAK3, DYNC1I1, EGFR, ARHGEF2, THBS2, MAMDC2, INTS4, GMPPA, LINC01794, SERP2, IFIT2, SH3TC1, UBXN4, ZNF385B, CT66, IRS2, FSTL4, RAB30,
WSCD2, ZNF286A, FIRRE, UNC80, ENTREP3, MAGOHB, LEMD1, AKAP19, ZNF230-DT, SRGAP2, SNHG3, PIWIL2, RET, ATP10B, UBE2E3, ZFHX2, NFKBIA, GRB10, ENSG00000232098, ESYT3, TFR2, ZNF211, CACNA1E, IL18R1, ACLY,
SESN3, GFER, NAPB, TLE2, DYNC1LI2-DT, RDH14, SOD2, AC090589.2, SPACA9, MBNL3, MYRF, TRAV5, HOXB6, CYRIA, PACC1, PARN, SLC25A27, AC016257.1, IQCH, PAQR9-AS1, RNU6-1061P, ACTR3C, CACNG8, AC068196.1, ENSG00000259609,
COL6A2, SCRIB, ADPRS, CA7, SUPT4H1, Y_RNA, SP140, AK4, NCBP2, PRELID2, TMEM220, Z97653.1, GEMIN7, INHBB, EFHD1, SNHG25, INSM1, SULT6B1, SMARCD3, TMEM266, ENSG00000243993, COMMD1, KCNH1, NGEF, FRAT1,
CS, CCDC9B, AL121580.1, KSR1, ANKRD1, C1orf21-DT, EIF4E3, NGRN, HMGCS2, PRKCH-AS2, ENSG00000255790, SLC18A3, CAND2, RNF43, NEDD8, ADSL, ENSG00000271536, ENSG00000224505, BCL11B, BDNF, MIR5091, ENSG00000257052, SLC7A7, EEF1A1, DNM1L,
H4C2, LOC105374971, FAM133B, LOC124903931, IGSF9, RBM4, EPB41L4A, CARMIL2, SCRN2, IGFBP3, STOX2, SEMA3G, EPC1, LOC124906892, RAG1, EN2, KCNS3, PXN, LETM1, NFKBIB, ENSG00000253395, ADRB1, CCDC22, MAP2K6, PA2G4,
CDKN1C, ENSG00000262728, ENSG00000225850, GPR107, AC135050.4, MPPE1, NREP, HES5, RNASEH2C, SATB2, ENSG00000282682, RABGGTA, CFAP96, GNB5, OR52J2P, EXO1, AGO1, VPS50, RBM24, AL160411.1, CGB7, LINC01750, WDR59, PSMA2, ACACB,
PRCD, AC004803.1, GSTCD, MTM1, ENSG00000145075, HLA-DQB1-AS1, ARHGAP1, MAP3K20, ATF6-DT, ENSG00000260455, KALRN, ACP6, DMKN, LINC02029, ENSG00000235189, NSD3, RPP40, KCNS2, FOXK2, TKFC, ENSG00000235285, FSTL3, MBD5, IDH1, CERKL
